# lithium ion binding

Organism: Rattus norvegicus
Source: Gene Ontology annotations
Aspect: molecular function
Evidence codes: IDA direct assay; ISO sequence orthology

Binding to a lithium ion (Li+).

Genes annotated directly (1):
- Impa1 (inositol monophosphatase 1): enables, IDA PMID:9462881; ISO

Complexes and other annotated entities (1):
- Amiloride-sensitive sodium channel complex, alpha-beta-gamma: enables, IDA PMID:17562820

Identifier: GO:0031403
Synonyms: Li+ ion binding
Parent terms: is a alkali metal ion binding
